protein localization to microtubule (GO:0035372)
Danio rerio, FishEnrichr library GO Biological Process GeneRIF Predicted zscore

Set type: genes predicted for the term from their co-expression with genes already linked to it

Genes (100):
dtnba stk36 ahctf1 dazl pth1a dnmt1 lnx2b bmb ccne1 tjp2b ncapd2 cav3 smad5 piwil2 ctnnb2 ccnb2 aurka chrnd pdlim7 tmprss4a spns1 cyp11a1.1 asz1 jmjd6 ca15b
sass6 gsdf racgap1 hmmr ruvbl1 eomesa bmp15 cfap53 sycp1 elavl2 micall2b mylpfa slc16a3b ube2ib dmrt1 nme2b.2 sox19b daw1 cnpy1 rapsn kif17 anln buc epcam mylipa
plk1 csnk1da grip2a tmod4 smad2 mef2ca cdh1 cep72 slc2a10 aurkb ruvbl2 smyd1a llgl1 uhrf1 rbm24b irag2 kif11 cdkl1 atp1a2a ctnna1 edem1 ncaph aspm mkks tpm3
foxj1a celf1 cetn4 micall2a mid1ip1l unga dnaaf4 rtn4a cnot8 smyd1b caprin2 tnnt3a lmo7b drc4 cdk2 mybpc2b ctsba pard6gb chn1 ccnb1 septin9a top2a pvalb7 desi2 porcnl
